# regulation of Ras protein signal transduction

Organism: Dictyostelium discoideum
Source: Gene Ontology annotations
Aspect: biological process
Evidence codes: IDA direct assay; IMP mutant phenotype

Any process that modulates the frequency, rate or extent of Ras protein signal transduction.

Genes annotated directly (3):
- DDB_G0267588 (hypothetical protein): acts upstream of or within, IMP PMID:24485835
- nfaA (Ras GTPase activation domain-containing protein): involved in, IMP PMID:18948008
- rapA (Ras GTPase): involved in, IDA PMID:12186953

Further genes annotated to more specific terms (20):
- gefH (Ras guanine nucleotide exchange factor)
- aprA (PhoPQ-activated pathogenicity-related protein)
- pkbA (AKT family protein kinase)
- pten (3-phosphatidylinositol 3-phosphatase)
- grlL (G-protein-coupled receptor family 3 protein 11)
- pdeD (beta-lactamase domain-containing protein)
- DDB_G0292036 (hypothetical protein)
- DDB_G0282055 (C2 domain-containing protein)
- ngap (C2 domain-containing protein)
- pkgB (SGK family protein kinase)
- gpbA (G protein b)
- DDB_G0293044 (hypothetical protein)
- gefA (Ras guanine nucleotide exchange factor)
- Dd5P4 (RhoGAP domain-containing protein)
- gbpC (DEP domain-containing protein)
- DG1105 (armadillo-like helical domain-containing protein)
- piaA (cytosolic regulator of adenylate cyclase)
- cnrN (C2 tensin-type domain-containing protein)
- DDB_G0267776 (hypothetical protein)
- DDB_G0288977 (IQGAP-related protein)

Identifier: GO:0046578
Parent terms: is a regulation of small GTPase mediated signal transduction
Regulates: regulates Ras protein signal transduction
Child terms with annotated genes: positive regulation of Ras protein signal transduction (8); negative regulation of Ras protein signal transduction (12)
